mitochondrial mRNA polyadenylation
Arabidopsis thaliana, Gene Ontology annotations

The enzymatic addition of a sequence of 40-60 adenylyl residues at the 3' end of a eukaryotic mitochondrial mRNA primary transcript. Mitochondria contain both stabilizing and destabilizing poly(A) tails.

Identifier: GO:0097222
Parent terms: is a mitochondrial RNA processing
Aspect: biological process
Evidence codes: IBA biological aspect of ancestor; IMP mutant phenotype

Genes annotated directly (1):
- AT2G17580 (Polynucleotide adenylyltransferase family protein): acts upstream of or within, IMP PMID:23912222 | involved in, IBA
